Organism: Pseudomonas aeruginosa PAO1
Source: Gene Ontology annotations
Aspect: molecular function
Evidence codes: IEA electronic annotation

Genes annotated directly (1):
- PA0916: enables, IEA

GO term: protein methylthiotransferase activity
Catalysis of the reaction: 2 S-adenosyl-L-methionine + a [ribosomal protein S12] L-aspartate89 + a sulfurated [sulfur carrier] + a reduced electron acceptor = S-adenosyl-L-homocysteine + L-methionine + 5'-deoxyadenosine + 2 H+ + a [ribosomal protein S12] 3-methylthio-L-aspartate89 + an unsulfurated [sulfur carrier] + an oxidized electron acceptor.
Identifier: GO:0103039
Parent terms: is a methylthiotransferase activity; is a catalytic activity, acting on a protein
